PCBP1
Homo sapiens, miEAA, NPInter mature

microRNAs (106):
hsa-miR-29a-3p, hsa-miR-146b-3p, hsa-miR-631, hsa-miR-664a-3p, hsa-miR-4262, hsa-miR-4321, hsa-miR-1226-3p, hsa-miR-1180-3p, hsa-miR-181c-3p, hsa-miR-875-3p, hsa-miR-570-3p, hsa-miR-130a-3p, hsa-miR-1255b-5p, hsa-miR-193b-3p, hsa-miR-1283, hsa-miR-3123, hsa-miR-514a-3p, hsa-miR-520d-3p, hsa-miR-181b-5p, hsa-miR-548g-3p, hsa-miR-550a-3p, hsa-miR-155-3p, hsa-miR-3148, hsa-miR-495-3p, hsa-miR-100-5p,
hsa-miR-4308, hsa-miR-23b-3p, hsa-miR-200c-3p, hsa-miR-323a-3p, hsa-miR-556-3p, hsa-miR-548x-3p, hsa-miR-10a-3p, hsa-miR-600, hsa-miR-922, hsa-miR-1323, hsa-miR-21-3p, hsa-miR-1246, hsa-miR-2116-3p, hsa-miR-340-3p, hsa-miR-548a-3p, hsa-miR-181a-3p, hsa-miR-526b-3p, hsa-miR-578, hsa-miR-7-1-3p, hsa-miR-548d-3p, hsa-miR-548f-3p, hsa-miR-7-2-3p, hsa-miR-543, hsa-miR-572, hsa-miR-141-3p,
hsa-miR-3126-3p, hsa-miR-1179, hsa-miR-135a-3p, hsa-miR-489-3p, hsa-miR-4254, hsa-miR-429, hsa-miR-1290, hsa-miR-3143, hsa-miR-302a-3p, hsa-miR-3163, hsa-miR-1208, hsa-miR-524-3p, hsa-miR-433-3p, hsa-miR-1273c, hsa-miR-490-3p, hsa-miR-513a-3p, hsa-miR-548n, hsa-miR-105-3p, hsa-miR-4282, hsa-miR-203a-3p, hsa-miR-200a-3p, hsa-miR-302c-3p, hsa-miR-589-3p, hsa-miR-205-3p, hsa-miR-1299,
hsa-miR-142-3p, hsa-miR-466, hsa-miR-30c-2-3p, hsa-miR-369-3p, hsa-miR-944, hsa-miR-4270, hsa-miR-181d-5p, hsa-miR-548e-3p, hsa-miR-581, hsa-miR-3116, hsa-miR-146a-3p, hsa-miR-539-5p, hsa-miR-34b-3p, hsa-miR-1255a, hsa-miR-4280, hsa-miR-338-3p, hsa-miR-514b-3p, hsa-miR-1206, hsa-miR-186-3p, hsa-miR-885-3p, hsa-miR-30c-1-3p, hsa-miR-382-3p, hsa-miR-649, hsa-miR-561-3p, hsa-miR-183-3p,
hsa-miR-200b-3p, hsa-miR-4310, hsa-miR-599, hsa-miR-590-3p, hsa-miR-619-3p, hsa-miR-548o-3p
